Organism: Homo sapiens
Source: MSigDB 2026.2.Hs, GO biological process

Members (93):
ABL1, AGT, AGTR2, BCL11A, BMP2, BMP4, BTBD7, CASR, CELSR1, CITED1, COL13A1, COL4A1, CRIPTO, CTNNB1, CTNND1, CTSH, CTSZ, DLL4, DRD2, EDNRA, ENG, EPHA2, EPHA7, ERMN, FGF1,
FGF10, FGF2, FGFR2, FIGNL2, FOXD1, FOXF1, GDF2, GDNF, GLI2, GREM1, HGF, HOXA11, HOXB7, HOXD11, HS3ST3A1, HS3ST3B1, KDR, LGR4, LHX1, LRRK2, MAGED1, MAP3K13, MDK, MET, MIR15B,
MIR16-1, MKS1, MYC, NKX2-1, NKX3-1, NOG, NOTCH4, NPNT, NRARP, NRP1, PAK1, PAX2, PAX8, PDGFA, PKD1, PKD2, PKHD1, RASIP1, RTN4, SALL1, SEMA3E, SFRP2, SHH, SHOX2, SIRT6,
SIX1, SIX2, SIX4, SLIT2, SMO, SOX8, SOX9, SULF1, TACSTD2, TBX2, TCF21, TGFB1, TGFBR2, TIE1, TMEM59L, TNF, VEGFA, WT1

Gene list: GOBP_MORPHOGENESIS_OF_A_BRANCHING_STRUCTURE
morphogenesis of a branching structure
Exact source: GO:0001763
